# Trimipramine

Organism: Homo sapiens
Source: Harmonizome dataset DrugBank Drug Targets
Set type: drug
Association: protein-drug associations by manual literature curation
Measurement: association by literature curation

A dibenzoazepine that is 10,11-dihydro-5H-dibenzo[b,f]azepine substituted by a 3-(dimethylamino)-2-methylpropyl group at the nitrogen atom. It is used as an antidepressant. (Chemical Entities of Biological Interest Ontology, CHEBI_9738)

Genes (25):
- ADRA2A (adrenoceptor alpha 2A)
- HTR1A (5-hydroxytryptamine receptor 1A)
- ADRA2B (adrenoceptor alpha 2B)
- DRD1 (dopamine receptor D1)
- HTR2C (5-hydroxytryptamine receptor 2C)
- HRH1 (histamine receptor H1)
- DRD2 (dopamine receptor D2)
- SLC6A4 (solute carrier family 6 member 4)
- ADRA1A (adrenoceptor alpha 1A)
- ADRB1 (adrenoceptor beta 1)
- DRD5 (dopamine receptor D5)
- ADRA1B (adrenoceptor alpha 1B)
- CYP2C19 (cytochrome P450 family 2 subfamily C member 19)
- CHRM4 (cholinergic receptor muscarinic 4)
- CHRM5 (cholinergic receptor muscarinic 5)
- SLC6A2 (solute carrier family 6 member 2)
- CHRM2 (cholinergic receptor muscarinic 2)
- SLC6A3 (solute carrier family 6 member 3)
- HTR3A (5-hydroxytryptamine receptor 3A)
- ADRB3 (adrenoceptor beta 3)
- CHRM1 (cholinergic receptor muscarinic 1)
- CHRM3 (cholinergic receptor muscarinic 3)
- ADRB2 (adrenoceptor beta 2)
- HTR2A (5-hydroxytryptamine receptor 2A)
- HTR1D (5-hydroxytryptamine receptor 1D)

Link: http://www.drugbank.ca/drugs/DB00726
